spectrosome
Drosophila melanogaster, FlyBase phenotype annotations (phenotypic class, or the anatomical structure affected)

Small and spherical fusome found on the anterior region of the germline stem cell or cystoblast, in region 1 of the germarium. It becomes branched in the progeny of the latter, in the cyst cells.

Identifier: FBbt:00005411
Parent terms: is a fusome
Child terms with annotated genes: nurse cell spectrosome (5); spermatocyte cell spectrosome (1)

Genes whose perturbation gives this phenotype (20):
- stwl (stonewall): stwl<02024> (adult stage) PMID:11940096; stwl<262708> (adult stage) PMID:11940096
- vret (vreteno): vret<1B> PMID:21831924; vret<148-60> PMID:21831924; vret<15> PMID:21831924
- stl (stall): stl<unspecified> PMID:19752215
- Zfrp8 (Zinc finger protein RP-8): Zfrp8<SM206> (germline clone) PMID:24381196
- pum (pumilio): pum<02003> PMID:9199372
- loqs (loquacious): loqs<f00791> PMID:15918770
- fs(1)Yb (female sterile (1) Yb): fs(1)Yb<72> PMID:11156616
- Stat92E (Signal-transducer and activator of transcription protein at 92E): Stat92E<j6C8> (cell non-autonomous, somatic clone) PMID:16198292
- hh (hedgehog): hh<hs.PI> PMID:11526072
- RpS2 (Ribosomal protein S2): RpS2<P> PMID:26807849
- ALiX (ALG-2 interacting protein X): ALiX<f03094> PMID:31607533
- dpp (decapentaplegic): dpp<H46> PMID:24551179
- nanos (nanos): nanos<18> PMID:9521895
- tkv (thickveins): tkv<8> PMID:24551179
- stet (stem cell tumor): stet<1A3> (germline clone, increased number) PMID:20664066; stet<1A3> (increased number) PMID:20664066
- tra (transformer): tra<4> PMID:9927588; tra<1> PMID:9927588
- Cul2 (Cullin 2): Cul2<EY09124> PMID:26206612
- ovo (ovo): ovo<D1rv23> PMID:10525184
- Ote (Otefin): Ote<EMS> PMID:23806619; Ote<B279> PMID:23806619
- hts (hu li tai shao): hts<1> PMID:9199372; hts<1> PMID:9281339

Further genes annotated to more specific terms (6):
- CSN5 (COP9 signalosome subunit 5)
- Pcyt1 (Phosphocholine cytidylyltransferase 1)
- aurB (aurora B)
- bru1 (bruno 1)
- Phf7 (PHD finger protein 7)
- Nup98-96 (Nucleoporin 98-96kD)
